# glutaminyl-peptide cyclotransferase activity

Organism: Sus scrofa
Source: Gene Ontology annotations
Aspect: molecular function
Evidence codes: IBA biological aspect of ancestor; IEA electronic annotation

Catalysis of the reaction: N-terminal L-glutaminyl-[peptide] = N-terminal 5-oxo-L-prolyl-[peptide] + NH4+.

Genes annotated directly (2):
- QPCT (glutaminyl-peptide cyclotransferase): enables, IEA; IBA
- QPCTL (glutaminyl-peptide cyclotransferase like): enables, IEA

Identifier: GO:0016603
Parent terms: is a aminoacyltransferase activity; is a catalytic activity, acting on a protein
